GO term: nonhomologous end joining complex
Species: Mus musculus
Database: Gene Ontology annotations
Description: A protein complex that plays a role in DNA double-strand break repair via nonhomologous end joining. Such complexes typically contain a specialized DNA ligase (e.g. Lig4 in eukaryotes) and one or more proteins that bind to DNA ends.
Identifier: GO:0070419
Synonyms: NHEJ complex; non-homologous end joining complex
Parent terms: is a intracellular protein-containing complex; is a DNA repair complex
Child terms with annotated genes: DNA-dependent protein kinase-DNA ligase 4 complex (6); DNA ligase IV complex (3)
Aspect: cellular component
Evidence codes: IBA biological aspect of ancestor; IEA electronic annotation; ISO sequence orthology; ISS sequence or structural similarity

Genes annotated directly (4):
- Dclre1c (DNA cross-link repair 1C): part of, ISS; IBA; IEA; ISO
- Xrcc6 (X-ray repair cross complementing 6): part of, ISS; ISO
- Paxx (non-homologous end joining factor): part of, ISS; IBA; IEA; ISO
- Xrcc4 (X-ray repair complementing 4): part of, ISS; ISO

Genes annotated directly: part of, ISS; IEA; ISO (4):
Xrcc5 Nhej1 Prkdc Lig4
